# microtubule-based movement

Organism: Bos taurus
Source: Gene Ontology annotations
Aspect: biological process
Evidence codes: IBA biological aspect of ancestor; IEA electronic annotation

A microtubule-based process that results in the movement of organelles, other microtubules, or other cellular components. Examples include motor-driven movement along microtubules and movement driven by polymerization or depolymerization of microtubules.

Genes annotated directly: involved in, IEA; IBA (14):
CENPE, DYNLRB1, DYNLRB2, F1N4G9, KIF12, KIF13A, KIF15, KIF20A, KIF20B, KIF22, KIF2A, KIF2B, KIF6, KIF7

Genes annotated directly: involved in, IEA (53):
KIF26A, DYNC2H1, KIFC3, DYNC1LI2, DNAH8, DNAH2, KIF1C, KIFC1, KIF3C, KIF1A, DYNC1H1, KIF3B, KIF25, KIF4A, DNAH3, KIF26B, RABL2B, KIFC2, DYNC1I2, KIF27, KIF13B, KIF19, KIF5B, KIF11, DNAH12,
KIF2C, KIF5C, DNAH1, KIF18B, KIF21B, KIF18A, KIF14, KIF16B, DNAH11, DNAH9, STARD9, KIF23, DNAH14, KIF5A, KIF28, KIF9, KIF24, KIF1B, DNAH5, DNAH7, KIF3A, IFT81, DYNC1I1, KIF17, KIF21A,
DYNC1LI1, KTN1, DNAH6

Genes annotated directly: involved in, IBA (9):
BICD2 KLC3 LOC101902787 DYNLT2 DYNLT2B DYNLT5 KLC4 DYNLT4 DYNLT1

Further genes annotated to more specific terms (230):
AP3M1, TMEM108, DNAAF4, SLC22A16, DYNLL1, SPMIP9, EFHC1, BICDL2, IFT27, TTC12, TEKT3, LRRC23, CATSPERZ, AP3S2, AP3S1, BICDL1, TRAK2, TMEM201, AQP4, TNP1, ACTR10, KIFAP3, MEIG1, SPEF1, SPEF2,
CLXN, CFAP52, SFPQ, DNAAF2, IFT52, CFAP53, TUBA1A, DNAAF11, BLOC1S2, TEKT4, TSSK4, ODAD2, ADCY10, SPMIP8, SPMIP11, MREG, TCTE1, CFAP58, CYB5D1, NETO1, ASB14, IFT70B, IFT122, TULP3, HDAC6,
SNAPIN, CFAP157, CIMIP2A, DNAI2, GK2, MGARP, CCDC63, WDR19, RSPH9, DYNC2LI1, DNAI4, EFHC2, IFT140, CFAP95, NDEL1, ZMYND12, DRC9, CFAP61, CFAP43, BORCS5, CFAP20, CFAP141, FYCO1, CFAP161, CFAP210,
TEKT5, SSX2IP, ARL8A, CFAP90, TEKT2, HIF1A, AP3M2, CABS1, RPGR, CFAP77, IFT56, DNAAF6, GARIN2, CATSPERE, LRRC46, CFAP45, IFT54, TTC21A, IFT70A, RAB21, PFN4, TEKT1, CCDC40, EFHB, ARMC2,
CIMIP2C, CFAP70, LZTFL1, PRM3, TUBB4B, SAXO4, AKAP3, EFCAB9, PAFAH1B1, AP3B1, ARL8B, BICD1, DNAAF5, DNAAF1, PIERCE2, KIFBP, CFAP206, RSPH6A, TTLL8, CATSPER2, SORD, SPMIP10, ATP2B4, CATSPER4, CEP131,
SPICE1, ODAD3, CLN3, DRC7, SPEM1, AKAP4, CCDC146, DNAAF19, SEPTIN12, CATSPER3, BLOC1S6, SUN2, ROPN1L, WDR35, SLC9B2, CEP78, ROPN1, SPACA9, ODAD4, IFT46, ATP1A4, IFT25, CFAP221, CFAP46, EFCAB6,
DLG2, HOATZ, ENKUR, TTLL1, AP3B2, TRIM46, IQUB, CFAP97D1, ARMCX3, DTNBP1, CCDC39, G3N118, TPGS1, SPAG8, DNAJA1, CATSPER1, DYNC2I1, DAW1, ARHGAP21, RSPH4A, CFAP276, CATSPERD, BLOC1S1, KPNB1, RIBC2,
ODAD1, NME7, DNAI1, TEKTIP1, HSBP1, ARMC12, IFT74, RAB27B, PRSS55, SEH1L, BLOC1S3, HSPB1, HTT, SPAG17, STAU2, RHOT1, IFT88, IFT43, TTC29, TEKTL1, RIBC1, CCDC181, MAK, VAMP7, AP3D1,
CFAP107, LCA5, CFAP144, NEFL, GRK2, SPG11, RHOT2, MAP1A, HAP1, RAB1A, VDAC3, PCM1, CLIP3, KATNB1, DYNC2I2, LCA5L, PACRG, IFT57, DCTN2, NME5, YIF1B, CFAP251, TSSK6, DRC4, PIERCE1,
SPAST, CFAP68, ACTR1B, CFAP126, MNS1

Identifier: GO:0007018
Parent terms: is a microtubule-based process
Child terms with annotated genes: cilium movement (151); transport along microtubule (106); establishment of mitochondrion localization, microtubule-mediated (13); microtubule sliding (1); chromosome movement towards spindle pole (4); microtubule plus-end directed mitotic chromosome migration (1)
